# PROX1 (prospero homeobox 1)

Organism: Homo sapiens
Source: ChEA3 tissue library, fibroblast
Content: genes co-expressed with the factor in samples of this tissue

Co-expressed genes (300):
RP11-344N10.4, RP11-318I4.2, TMEM97P1, RP11-1212A22.7, RP11-497J7.2, RP11-1109M24.14, SERTM1, CAPN8, FOXB2, FOLH1B, OR11H6, ATP5F1AP7, GKN2, GCG, CTLA4, IGLV4-69, OR2L6P, IMPDH1P4, RP1-37N7.5, RP11-498M14.1, RP11-632C17__A.1, IGKV1D-43, AC010677.5, RP4-560B9.5, MTCO1P35,
OR52E1, RP11-1H8.6, ARL2BPP3, OR2A4, INS, AC009263.2, XPO6P1, MUC5AC, ACTG1P19, CROCC2, RPS10P3, AC002310.10, RPSAP12, RP11-120J4.1, DASS-23B5.1, ELOBP1, RP5-837J1.1, SLC34A3, AC115617.2, IGLC1, MC2R, PRCD, NCOR1P1, REXO1L6P, CD300E,
RP11-17M15.2, FOLH1, RP11-48B3.2, MTRNR2L5, RPL23AP46, AC127070.1, CH17-39B16.5, AC108039.1, MGAT4A, RP11-298C3.2, RPSAP46, ADAMTS20, CTD-2651B20.4, IGHV3-33, RPL7P17, SUPT16HP1, RP11-197O8.1, RPL29P11, TNR, CHRNA7, MUC15, SCN4A, CYP11A1, EEF1B2P6, SKOR2,
EFCAB3, RPL34P27, TIMCCP1, AC005251.3, ZDHHC8BP, BCL7A, AC090804.1, RP11-511H9.3, KSR2, XGY1, SIAH1, RPSAP31, NSFP1, RPL7P32, RP11-777B9.5, LRRC77P, TAC4, ACTBP9, LRRC63, LST1, RPL4P5, CUL1P1, RP11-113A11.1, RGS8, SP8,
HSPE1P16, SLITRK3, AC129492.1, IGHM, SLC44A3-AS1, SRRM4, RP4-791C19.1, DEF6, LAMP5, ZP1, LIPG, AC009413.2, Z69890.1, RGS6, C22orf46P, ST8SIA5, CREB5, DOCK8-AS1, POU3F2, KCNT1, GOLGA7B, ADAM5, C10orf53, CMYA5, ZNF843,
AL021546.6, LINC03042, RP11-75A9.3, PRLHR, ABCA4, BMP8B, ZNF704, LILRA2, AKAP17A, TRAK2, APOBEC3D, ZNF670-ZNF695, RP11-447H19.2, MRPS10P2, RP11-438J1.1, ZBP1, RP11-345J4.3, TPT1P2, RP4-796I17.5, CRCP, SLC9A4, GABRB2, NBPF20, MAGIX, ARHGAP26,
FABP7, OFD1P7Y, ASCL1, RPL5P9, FYB2, L3MBTL4, MTCO1P53, TREML2, POU3F3, ERICH3, PRORY, FTH1P16, CHL1, CTC-281F24.3, AC092835.2, TRIM6, FRMPD4, ARHGAP15, VAX1, NXPH1, SH3PXD2A, RP11-529H20.3, CD38, SYNPR, CCDC169,
TRDC, GTF2IRD2B, NLRP8, RP11-115A15.4, CTD-3138B18.4, DHFR2, FRRS1L, SLC1A3, AGAP13P, MYO9A, OR7E94P, KCNN3, SH2D3A, HES2, RP11-74C1.2, LDHAL6CP, IGLL3P, RORA, EEF1B2P2, DPYSL5, ADGRL3, ONECUT3, FCGBP, GFAP, RHBG,
TTC7B, SLC3A1, MAGEA10, RNY4P13, FGF11, CIROZ, SEPTIN4, HCK, PTGFRN, ADGRF2P, MTND2P24, PNISR, RSBN1L, MAPK8IP2, LSAMP, C11orf40, CDK2AP2P1, ELMO1, SYT17, ROCK1P1, SCO2, NELL1, POPDC1, C10orf71, RP11-123J14.1,
HOMER2, RADIL, LMX1B, NICN1, ZBTB10, SCG2, RP11-12M9.4, USP6NL, ONECUT2, RPL5P14, PCDH11Y, RPL21P109, UPB1, NIBAN3, RP11-397J20.1, TRDV2, ANKLE1, MGAT4C, GABRA3, RP11-820K3.3, PRKN, OCLN, TMEM78, LAMC3, LAX1,
CCDC30, HSD17B1, KREMEN1, ATP1B2, MAST1, MTHFR, LRRC37A4P, RP11-364M6.1, RP11-209M4.1, CLMN, HEATR4, MTHFD2P6, ZDHHC15, MCHR1, CAMSAP1, DCX, NLRP12, CCZ1B, SCD5, CLEC18B, ZNF445, DMXL2, KCNK10, CHRAC1, RP11-372E1.1,
PRG2, BOC, RBP1, SLITRK5, RP1-263J7.2, XYLB, EEF1DP3, NAP1L6P, SOX21, PCDH15, PAX5, BTNL9, POU2AF1, NOTCH4, KIAA1958, EPHA3, GFI1B, FAM53B, CALCRL, RP11-423E7.1, ANKS1B, PYGM, ACSBG1, SYT14, IGLC3
